Organism: Homo sapiens
Source: Enrichr library PFOCR Pathways 2023
Set type: genes read from a pathway figure of a published paper
Resource: https://pfocr.wikipathways.org/

Genes (17):
- EEF2K (eukaryotic elongation factor 2 kinase)
- SGK1 (serum/glucocorticoid regulated kinase 1)
- TSC2 (TSC complex subunit 2)
- RHEB (Ras homolog, mTORC1 binding)
- IPMK (inositol polyphosphate multikinase)
- HIF1A (hypoxia inducible factor 1 subunit alpha)
- PTEN (phosphatase and tensin homolog)
- NF1 (neurofibromin 1)
- EEF2 (eukaryotic translation elongation factor 2)
- ATG13 (autophagy related 13)
- MAF1 (MAF1 negative regulator of RNA polymerase III)
- PDCD4 (programmed cell death 4)
- ULK1 (unc-51 like autophagy activating kinase 1)
- TSC1 (TSC complex subunit 1)
- YY1 (YY1 transcription factor)
- EIF4B (eukaryotic translation initiation factor 4B)
- MAP4K3 (mitogen-activated protein kinase kinase kinase kinase 3)

Gene list: PMC3331679 F2
Study: PMC3331679
